Organism: Homo sapiens
Source: ChEA3 tissue library, heart
Content: genes co-expressed with the factor in samples of this tissue

Co-expressed genes (300):
RAB33B, ITCH, APPBP2, PPM1D, TRIM23, DHFR2, TBC1D23, PRMT9, NEK1, ZNF284, PIBF1, THUMPD1, SRFBP1, PEX2, MINDY3, ZNF565, SESTD1, TBCCD1, TRNT1, CRNKL1, TGDS, AKAP10, IBTK, ZC3H8, ZNF570,
ARB2A, PIK3CA, SLC30A6, MYNN, MORC3, PNPLA8, MFSD8, ATP11B, TRAF6, LYSMD3, TTC33, HYLS1, ZNF684, ARL14EP, CCNH, IFIT5, TEFM, RLIG1, MIA2, CFAP418, EEF1AKMT2, FBXL3, ZNF791, TM2D1, ZBED8L,
BTBD7, DOP1A, RNF170, VIRMA, NMD3, ZDHHC17, GORAB, ZNF248, KRABD5, MAPK8, ARL13B, MTMR12, CAPN7, SCAF11, MED17, OSBPL8, AASDH, YIPF6, ZNF615, ZNF432, SRBD1, PIK3R4, ING3, GPALPP1, RELCH,
ZNF329, SLC30A7, SKIC3, ZMYM5, ZNF81, ZNF14, ZHX1, IFT57, ZNF180, GPATCH2, SWT1, RSPH3, STXBP3, TAF2, CD47, ZNF781, TYW2, FAABTP, VPS54, ARMC8, CRPPA, YME1L1, PALS1, ZNF12, LTN1,
EXOC1, ASXL2, ZNF542P, FBXO33, ZNF599, PIGN, SUZ12, ARFGEF1, SMAD5, BKGD, MAP3K2, ATF2, VCPIP1, CHM, ZFAND1, RAB22A, RP2, STAM2, ESCO1, POLR2B, ODR4, WDR44, MED7, ATG5, ZKSCAN5,
TUBGCP5, COG3, TBC1D12, ZNF17, ZFYVE16, TBK1, DPH6, CA6, ELF2, RICTOR, ETAA1, TYW1, XIAP, TBC1D5, CCDC90B, DUSP11, NBN, NSUN4, DNAJC18, EAPP, MTRF1, GTF2B, BTBD8, CHUK, ZNF224,
BTBD10, ARID4A, FBXO34, ZNF563, ZNF181, IFT88, EIF1AX, KATNA1, SCYL3, FOXN2, RBBP5, EFCAB7, TRAPPC6B, RABL3, COPB1, SHLD3, SLC33A1, BET1, ZCCHC4, BORCS5, SEPSECS, ARHGAP12, WDR5B, CDKL3, ARID4B,
PPP4R3A, LMBR1, PIH1D2, APC, FNIP1, ZNF776, RBAK, MANEA, SRP54, FPGT, TOPORS, ACTR8, DBR1, MKLN1, STAG1, SNX13, ANKRA2, CCDC50, LRRC40, MRPS14, PLAG1, ZNF226, MLH3, YOD1, SLC35F5,
ARHGEF33, OXR1, NOC3L, GPATCH11, KLHL9, ABRAXAS2, ZNF487, HSPA13, AGGF1, MED23, ZNF527, ZNF184, PPP2R3C, PRELID3B, C1orf74, DDX59, C11orf58, TLK1, ZC3H12C, TIGD6, ZNF823, FAM114A2, TRAPPC8, ARMCX5, SPRTN,
ASTE1, SFR1, MAP4K3, PJA2, NEDD1, DCUN1D3, ZNF585B, FCHO2, SECISBP2L, GDAP2, RBM45, HBP1, ZBTB6, CEP44, ZNF394, NAA30, KLHDC10, TRPM7, LIN54, LEMD3, ZBTB41, BCLAF1, RNGTT, RPS6KC1, TBC1D19,
ZNF654, STK3, ZFX, PRPF39, ZUP1, MIA3, DRC9, MSANTD4, CNEP1R1, SPAG9, EXOC5, JMY, CSTF2T, PEX13, SPATA7, ARFIP1, HCFC2, GPBP1, UFL1, STYX, LNPK, PPIL4, KBTBD2, NPHP3, SNX7,
USP45, RP11-632K20.7, SPIDR, RNF13, SMU1, HELQ, SMC5, ZBTB1, ZFR, CMTR2, KMT5B, SOCS4, TRMT10A, EEA1, RNF111, USP8, MAN1A2, CSNK1G3, MTFR1, ATG4C, INVS, AGBL3, MTPAP, ZNF577, DESI2

Transcription factor: ZNF230 (zinc finger protein 230)
